Set: PMC2766863__F2
Species: Homo sapiens
Database: Harmonizome dataset PFOCR Pathway Figure Associations 2023
Description: Signalling crosstalk in B cells: managing worth and need (Pathway Figure Optical Character Recognition, )
Study: PMC2766863
Link: https://pfocr.wikipathways.org/figures/PMC2766863__F2.html
Set type: pathway

Genes (12):
BCR, LYN, RELB, BLNK, CD19, PLCG2, SYK, GRB2, REL, TRAF2, TRAF3, BCL10
